CASKI
Homo sapiens, Harmonizome dataset DepMap CRISPR Gene Dependency

Link: https://depmap.org/portal/cell_line/ACH-001336
Set type: cell line
Association: gene-cell line associations by sensitivity of cell line to gene knockdown
Measurement: relative cell proliferation

Genes (352):
POU3F4 SPTY2D1 CCDC77 ZNF711 TASOR2 ATP12A RNASE1 ZER1 RGSL1 UBE3A CYP4F3 ITIH6 POF1B APOOL AHR ZSWIM6 RAD23B OR56B1 DRICH1 SLC25A17 ARVCF DUSP26 WRAP73 KCNJ3 SPTBN2
FYCO1 CRP PPP1R3C DYNLL2 H1-10 TMPRSS12 CEP41 MTPN OR8K1 CXCL16 DEFB114 SMPD3 OGDHL OR4D6 CSGALNACT1 HNRNPH3 GPR176 SLC16A12 AIP KRT82 GPBP1 PROKR1 OR5B21 SLC38A9 COL17A1
TNFAIP3 DOK1 RBM3 ARNT OR8H2 IGFL4 ZNF234 CDH3 HTR1F NCF1 TRIM33 STAG1 LGSN SHE SLC2A11 USP34 CPA4 HASPIN MAPK14 OR4K2 KCTD20 SLAIN1 GABRB1 OR6S1 PPP1R35
STAB1 BLM GEN1 KRT80 OR4D9 OLIG3 TXNIP PARP2 SLC45A3 FICD ARHGAP31 BPIFA2 INO80E RNASE13 SLC6A17 ZNF514 ARHGAP29 RNF112 RHAG UBXN4 NLRC5 GPR63 CPS1 OR5W2 PBRM1
SMURF2 TBC1D21 ATP13A4 MSANTD3 SLC25A46 SPICE1 SIPA1L3 BNIPL CNIH2 SETD1B GLI2 PRF1 PPP1R1A LHFPL5 DYRK1A EPHX4 DCP2 GASK1B DPY19L1 MAGI3 OR5H14 RPA4 MYLIP GBP6 SEPTIN10
CEACAM3 PRDX1 DERL3 KCNK4 ATP6V0E1 CEP44 MAP3K10 ATMIN RNH1 B3GAT2 TLCD4 RNASE3 CD40 MLLT11 VPS36 MEP1B TCN1 ADRA1A KLHDC8B ACTBL2 MPRIP ANXA9 CAPS2 FHL5 OR4A5
ANKRD33B ZNF850 KLHDC4 LTA CYB5R4 KCNE5 NUPR2 FAM186B SYNPO OR7C1 AXIN1 TP63 DOK3 AMIGO1 PROC FBXO40 ITGAL TSPAN33 PPME1 OR51A7 MYOT TBC1D8 IL18R1 SENP8 P2RX3
LRG1 ROPN1B OR6C76 FANCI ZNF556 SLC16A4 SSBP2 PCGF5 CNGA3 OAZ2 FANCD2 FIMP1 OR13C4 UPRT MYLK3 SLC4A8 MS4A8 GOLM2 CDK8 ILRUN RUNX3 GIN1 ZFP91 USHBP1 AJUBA
PLAAT5 TNNT3 PTGFR ADAM10 STXBP6 EMC2 ARID3A RNF31 TRIM43 MRPL52 DLGAP2 SPANXN1 PTGES3 MYO1G GPR18 SUSD2 GLMN ITLN2 TMEM253 ZNF280B NR6A1 PNMA8A IFNL1 RASL11A NR1H2
OR10H4 IL34 UBE2G1 METTL8 CARD9 BIN2 EDN3 ZNF33A PGRMC1 HSBP1 SDR9C7 FBXO11 KRTAP4-4 ZFP30 GSTO1 SLC35A3 HIRIP3 KEAP1 TTC28 LGALS12 FAM186A SLK CDK18 INTS13 PTGES
CATSPER1 PDLIM7 YBX3 DUSP29 KIF22 SCARF2 PRR4 CCNC CMIP ABCC9 GRAMD2A BHLHE22 ASB17 SREBF1 POTEF OR10A2 GPC3 SLC68A1 SPN KIAA1614 ZNF772 PIWIL3 FKBP9 PRODH2 SLC28A3
IAPP TNFSF9 NDRG2 RASGRP2 TEAD3 OR9G4 UROC1 TEX13B IGFBPL1 MS4A15 OR5P3 E2F3 CSAD KLHL26 EMC6 FHL2 OR52K1 CEACAM8 LATS2 VTCN1 RIOK3 SCUBE3 CIAO2A MRPL22 OR8U1
FLT3 MAGI1 SAP25 SHKBP1 CILP SBF2 TRIM47 PDE6H CD248 ANKRD52 CDHR2 LNX1 ASGR2 SPPL2A EVA1A ZNF30 BCL2L13 TMEM127 C1orf52 GPR139 CXXC1 COL7A1 TNRC6C THNSL2 SLC39A10
ISM1 MYL11 TMC1 ALDH1A1 SPOP SLX4 CSDC2 DUSP18 SLC25A52 FIS1 GOPC KAT2A IFNA7 UBB CEP20 IHO1 PLAC8 OFD1 TTC24 BARHL2 SUSD1 ARHGEF7 SPSB2 SNURF TYMP
CEP43 PITRM1
